Relations of Saccharomyces cerevisiae NUP133 in curated interaction databases, through Pathway Commons

NUP133 interacts with BMS1 (IntAct) [PMID 10684247]; CCR4 (BioGRID) [PMID 29158339]; CCT8 (IntAct) [PMID 19536198]; CTR9 (IntAct) [PMID 10684247]; ESS1 (IntAct) [PMID 21179020]; GLE1 (IntAct/BioGRID) [PMID 10684247, 18046405]; HAS1 (IntAct) [PMID 10684247]; KRR1 (IntAct) [PMID 10684247]; NAB2 (BioGRID) [PMID 20823268]; NDC1 (IntAct) [PMID 10684247]; NOC4 (IntAct) [PMID 10684247]; NOP14 (IntAct) [PMID 10684247]; NOP16 (IntAct) [PMID 10684247]; NSA2 (IntAct) [PMID 10684247]; NUP188 (IntAct/BioGRID) [PMID 10684247, 12496130]; NUP85 (IntAct/BioGRID) [PMID 10684247, 11564755, 15741174, 18046405, 19503077, 25139911]; OLA1 (IntAct) [PMID 10684247]; PNO1 (IntAct) [PMID 10684247]; SEC13 (IntAct/BioGRID) [PMID 11805837, 15741174, 18046405, 19503077, 25139911]; SNU13 (IntAct) [PMID 10684247]; SPC24 (IntAct) [PMID 21179020]; SSA1 (IntAct) [PMID 16429126]; SSA2 (IntAct) [PMID 19536198]; UBA1 (IntAct/BioGRID) [PMID 16554755].
NUP133 is in a complex with GLE1 (IntAct) [PMID 11574060, 14681455, 17440484, 29539637]; NDC1 (IntAct) [PMID 11574060, 14681455, 17440484, 29539637]; NUP188 (IntAct) [PMID 11574060, 14681455, 17440484, 29539637]; NUP85 (IntAct) [PMID 11574060, 14681455, 17440484, 29539637].